# Pilomatrixoma

Organism: Homo sapiens
Source: Enrichr library Rare Diseases GeneRIF Gene Lists
Set type: genes associated with a disease
Resource: https://www.ncbi.nlm.nih.gov/gene/about-generif

Genes (24):
- APC (APC regulator of Wnt signaling pathway)
- BMP2 (bone morphogenetic protein 2)
- BMP4 (bone morphogenetic protein 4)
- CCND1 (cyclin D1)
- CDX2 (caudal type homeobox 2)
- COL1A1 (collagen type I alpha 1 chain)
- COL2A1 (collagen type II alpha 1 chain)
- CREBBP (CREB binding lysine acetyltransferase)
- CTNNB1 (catenin beta 1)
- CXCL8 (C-X-C motif chemokine ligand 8)
- CXCR1 (C-X-C motif chemokine receptor 1)
- CXCR2 (C-X-C motif chemokine receptor 2)
- DACT2 (dishevelled binding antagonist of beta catenin 2)
- DICER1 (dicer 1, ribonuclease III)
- FHL2 (four and a half LIM domains 2)
- H19 (H19 imprinted maternally expressed transcript)
- IGF2BP3 (insulin like growth factor 2 mRNA binding protein 3)
- KRT31 (keratin 31)
- KRT35 (keratin 35)
- LEF1 (lymphoid enhancer binding factor 1)
- OVOL1 (ovo like transcriptional repressor 1)
- OVOL2 (ovo like zinc finger 2)
- TGFB1 (transforming growth factor beta 1)
- YAP1 (Yes1 associated transcriptional regulator)
